Organism: Homo sapiens
Source: miEAA, GO Annotations indirect mature

microRNAs (100):
hsa-miR-4793-3p, hsa-miR-6846-5p, hsa-miR-3129-5p, hsa-miR-6752-5p, hsa-miR-186-5p, hsa-miR-6819-5p, hsa-miR-4662b, hsa-miR-615-3p, hsa-miR-6720-5p, hsa-miR-4433a-3p, hsa-miR-1972, hsa-miR-1227-3p, hsa-miR-6766-5p, hsa-miR-342-5p, hsa-miR-6842-5p, hsa-miR-4488, hsa-miR-4430, hsa-miR-6730-3p, hsa-miR-92a-2-5p, hsa-miR-4650-5p, hsa-miR-517a-3p, hsa-miR-4786-3p, hsa-miR-5680, hsa-miR-508-5p, hsa-miR-6812-5p,
hsa-miR-517b-3p, hsa-miR-2115-3p, hsa-miR-548x-5p, hsa-miR-6848-5p, hsa-miR-6756-5p, hsa-miR-6807-5p, hsa-miR-199a-3p, hsa-miR-766-3p, hsa-miR-3652, hsa-miR-548g-5p, hsa-miR-142-3p, hsa-miR-3690, hsa-miR-6835-5p, hsa-miR-6782-5p, hsa-miR-6849-3p, hsa-miR-30a-3p, hsa-miR-510-5p, hsa-miR-185-3p, hsa-miR-1237-5p, hsa-miR-6890-5p, hsa-miR-4505, hsa-let-7b-5p, hsa-miR-6751-5p, hsa-miR-6828-5p, hsa-miR-6737-5p,
hsa-miR-4526, hsa-miR-6512-3p, hsa-miR-6506-5p, hsa-miR-4675, hsa-miR-6798-5p, hsa-miR-7110-5p, hsa-miR-6803-5p, hsa-miR-548aw, hsa-miR-4433b-3p, hsa-miR-4638-3p, hsa-miR-548aj-5p, hsa-miR-199b-3p, hsa-miR-4256, hsa-miR-6079, hsa-miR-4447, hsa-miR-7703, hsa-miR-4697-5p, hsa-miR-5089-5p, hsa-miR-4741, hsa-miR-671-5p, hsa-miR-6778-3p, hsa-miR-4740-3p, hsa-miR-4252, hsa-miR-486-3p, hsa-miR-876-3p,
hsa-miR-93-5p, hsa-miR-619-5p, hsa-miR-4647, hsa-miR-3116, hsa-miR-3660, hsa-miR-7151-3p, hsa-let-7f-5p, hsa-miR-4768-3p, hsa-miR-517c-3p, hsa-miR-4426, hsa-miR-4472, hsa-miR-6501-3p, hsa-miR-4664-5p, hsa-miR-6747-5p, hsa-miR-98-5p, hsa-miR-5787, hsa-miR-6842-3p, hsa-miR-548f-5p, hsa-miR-608, hsa-miR-6504-3p, hsa-miR-6719-3p, hsa-miR-1468-3p, hsa-miR-6863, hsa-miR-4651, hsa-miR-323a-5p

microRNA set: negative regulation of DNA damage checkpoint (GO:2000002)
